GO term: microtubule site clamp
Species: Schizosaccharomyces pombe
Database: Gene Ontology annotations
Description: The binding activity of a molecule that attaches the spindle microtubules to the kinetochore.
Identifier: GO:1990644
Parent terms: is a protein-macromolecule adaptor activity
Aspect: molecular function
Evidence codes: EXP inferred from experiment; IBA biological aspect of ancestor; IPI physical interaction

Genes annotated directly (2):
- csm1 (microtubule-site clamp monopolin complex subunit Csm1/Pcs1): enables, EXP PMID:20723757; IPI with cnp3 PMID:20723757; IPI with mis13 PMID:20723757; IBA
- mde4 (microtubule-site clamp monopolin complex subunit Mde4): contributes to, EXP PMID:20935472
